Gene list: H2373
Species: Homo sapiens
Database: Harmonizome dataset COSMIC Cell Line Gene Mutation Profiles
Description: cell line derived from -666 (Catalogue of Somatic Mutations In Cancer)
Set type: cell line
Association: gene-cell line associations by mutation of gene in cell line
Measurement: gene mutation by data aggregation

Genes (246):
ZNF610, METTL13, ENTREP1, FZD6, SLC12A8, ARHGAP33, PROM2, TMEM40, CFAP46, FBXO16, PCDHB6, FMO6P, CRTAM, MSLN, ZBTB12, DNAH8, ZNF816, ADAD2, RAB3B, CORO7, LCT, NAV1, NOTCH4, ALG10, APC,
HERC3, FOXP1, HDAC2, ATP1A4, FCGR2B, REG4, ANKRD36, ZC3H3, INTS8, SEMA5A, BRPF3, ANKRD13A, B4GALNT3, ZNF454, SEPTIN8, ORC2, GMFG, FRAS1, GPX5, GALNT18, ARB2A, TBL3, DNA2, TRIM4, OXSM,
LOXHD1, DNAH3, MROH2A, ANKRD52, ATP2B4, FAM117A, MYH6, SLC8A1, GABRQ, ADAMTS18, PPP1R12A, ADGRG4, ZACN, RFC2, SLAIN2, SIPA1L2, DEUP1, ADAMTS15, TCEAL6, CHPF2, CA14, CNPY3, SLF1, CTDNEP1, DIP2C,
CCNT1, ATP11A, CNST, SLC30A6, NBPF10, RASGRP4, MON2, TLCD5, SPP2, OBSCN, PSTPIP2, TMEM204, MYO1G, COL4A2, TTC24, LY6G6E, TPMT, HLA-DRB1, ZNF700, RBM15B, AGL, CMIP, TRIM32, TNN, AGXT2,
USO1, ZNF90, SNED1, CENPE, GLI2, PDIA3, NPHP4, ETV7, COMMD1, PDE4DIP, SAFB2, SLC19A2, ANK3, RABL6, MLST8, PATJ, HDDC3, ADGRB3, PMFBP1, MYOC, ONECUT2, KCTD19, LRRN2, ANKRD12, TRPV4,
MAP10, TYW1, VSIG1, UNC5B, CAPS2, TAGAP, USP28, ZNFX1, HSPG2, PPL, CFHR4, MARCO, OFD1, FAM110A, CHRM4, CSMD1, ZMYND8, DOCK10, TOP3B, HOXB3, CLUL1, L3MBTL4, SH3TC1, SLC12A1, OVOL1,
GPR39, ABCA2, RAB11FIP3, ITPRID1, PRKCE, XDH, NBPF15, FARP2, APPL1, BAX, SPATA31F1, CTU2, TROAP, BLTP1, LMO7, ENOSF1, SF3B1, ABTB2, LGI1, CGAS, IKZF4, ICAM2, ZNF181, SALL4, ARAP3,
SCUBE2, ZFPM1, RPN1, FSIP2, FOXO3, DNMBP, YIPF7, CEP164, GABPA, RAD50, UGT1A4, ADAMTS14, XKR6, SIGLEC11, SELPLG, ATP8B4, MUC6, DAZAP2, DNAH7, CFHR3, CCDC80, ODAD1, POLR3A, FGFR1, CTSH,
FBXW11, JMJD7-PLA2G4B, HPS5, ZNF646, NUAK2, IMMT, SMOC2, CBFA2T2, SRPX, NEK8, FMN2, AP2A2, COQ10A, KIAA1671, SPEG, EPB41L4A, ABCB5, FBN1, GPNMB, LNP1, HPN, ARHGDIG, ECM1, SIGLEC16, CFHR5,
CES2, TMC8, MUC12, NCAPD3, CNOT12, RIPK4, PPP2R5C, AKAP8L, COL6A3, SIGLEC1, AJUBA, TLR9, DCST1, CNDP1, COL6A1, CCRL2, OR6C2, PYGB, DPP8, ABCF3, GATM
